Disease: leptospirosis
Species: Homo sapiens
Database: Rat Genome Database disease ontology annotations
Description: A primary bacterial infectious disease that involves systemic infection, has material basis in Leptospira, which is transmitted by contact with water, food, or soil containing urine from the infected animals. The infection has symptom jaundice, has symptom chills, has symptom fever, has symptom muscle pain, and has symptom hepatomegaly.
Identifier: DOID:2297
Synonyms: cane cutter fever; Fort Bragg fever; leptospira canicola infection; leptospira canicola infections; leptospiroses; leptospirosis canicola
Parent terms: is a primary bacterial infectious disease; is a Spirochaetales Infections; is a Gram-Negative Bacterial Infections
Evidence codes: IEP expression pattern; ISO sequence orthology

Genes annotated directly (8):
- F2 (coagulation factor II, thrombin): IEP PMID:18171258 | severity, IEP PMID:20002620
- BCHE (butyrylcholinesterase): ISO PMID:21921108
- ADA (adenosine deaminase): ISO PMID:21320715
- TLR4 (toll like receptor 4): ISO PMID:16428731; ISO PMID:19635914
- TLR2 (toll like receptor 2): ISO PMID:19635914
- ACHE (acetylcholinesterase (Yt blood group)): ISO PMID:21921108
- IL1B (interleukin 1 beta): ISO PMID:22323544
- MBL2 (mannose binding lectin 2): severity, IEP PMID:19330263
